ZDHHC7
Homo sapiens, miEAA, NPInter mature

microRNAs (42):
- hsa-miR-1229-3p
- hsa-miR-125a-3p
- hsa-miR-125b-1-3p
- hsa-miR-1267
- hsa-miR-134-5p
- hsa-miR-145-3p
- hsa-miR-146b-3p
- hsa-miR-181a-3p
- hsa-miR-181b-5p
- hsa-miR-181c-3p
- hsa-miR-181d-5p
- hsa-miR-188-3p
- hsa-miR-204-3p
- hsa-miR-211-3p
- hsa-miR-217-5p
- hsa-miR-2276-3p
- hsa-miR-26a-2-3p
- hsa-miR-26b-3p
- hsa-miR-299-3p
- hsa-miR-3118
- hsa-miR-3120-3p
- hsa-miR-335-3p
- hsa-miR-33a-3p
- hsa-miR-33b-3p
- hsa-miR-340-5p
- hsa-miR-367-3p
- hsa-miR-382-5p
- hsa-miR-410-3p
- hsa-miR-4262
- hsa-miR-4319
- hsa-miR-491-3p
- hsa-miR-532-3p
- hsa-miR-545-3p
- hsa-miR-556-3p
- hsa-miR-615-3p
- hsa-miR-670-3p
- hsa-miR-670-5p
- hsa-miR-6866-3p
- hsa-miR-874-3p
- hsa-miR-877-3p
- hsa-miR-9-3p
- hsa-miR-943
